# Kinome_575

Organism: Homo sapiens
Source: DSigDB
Evidence: kinase inhibitor profiling, Roche panel

Targets (7):
- FLT1 (fms related receptor tyrosine kinase 1): Ki 0.794328 nM
- FLT4 (fms related receptor tyrosine kinase 4): Ki 10.0 nM
- FRK (fyn related Src family tyrosine kinase): Ki 2.51189 nM
- MAP4K5 (mitogen-activated protein kinase kinase kinase kinase 5): Ki 5.01187 nM
- NLK (nemo like kinase): Ki 2.51189 nM
- RET (ret proto-oncogene): Ki 0.630957 nM
- RPS6KB1 (ribosomal protein S6 kinase B1): Ki 12.5893 nM
